# Cpppapa

Organism: Caenorhabditis elegans
Source: WormBase anatomy annotations

Embryonic cell of pedigree Cpppapa.

Genes expressed here (5):
- egl-5 (Homeobox protein egl-5): WBPaper00040986
- hcp-3 (Histone H3-like centromeric protein hcp-3): uncertain, WBPaper00005281
- mab-5 (Homeobox protein mab-5): WBPaper00040986
- pha-1 (F-box domain-containing protein;FTH domain-containing protein): WBPaper00002047
- hlh-1 (Myoblast determination protein 1 homolog): WBPaper00001358; WBPaper00002044

Identifier: WBbt:0006740
Parent terms: is a body wall muscle cell from C lineage; is a embryonic cell; is a DLR muscle
